Organism: Homo sapiens
Source: ChEA3 tissue library, urinary
Content: genes co-expressed with the factor in samples of this tissue

Co-expressed genes (300):
STUM HMGB3 GSG1L NKX2-3 REPS2 CLPS NOVA2 OAZ2 FOXB2 CPA1 CPA2 CTRB2 CTRB1 PNLIP HS3ST4 CELA3A RP5-1108M17.5 CXXC4 DISP2 SYCN AMY2A CPB1 SP8 GP2 MUM1
EGR3 FOXF2 PLA2G1B CELA3B PNLIPRP2 ELOA3P ZIC5 RASGEF1C KRT19P2 ZFHX3 ECM1P1 FEZF2 HTATSF1 OBSCN NXPE2P1 COL25A1 RP11-89C3.2 PKD1P1 RP11-98J23.1 RP11-356I18.1 SLC7A5P2 S1PR3 PKHD1 MAPK9 POU3F3
SDHAP2 RP11-49K24.9 COL27A1 SNED1 POLR3KP1 POU3F2 EML2 RP11-345E19.2 UNC13C KIF26B CELA2B THSD4 USP17L5 GEMIN8P3 CELA2A PKD1 SHANK3 PRSS1 SSPOP RPL9P16 PRSS2 CH17-39B16.5 SLC38A9 RP11-670N15.2 DNM1P47
FREM1 TANC1 RP11-958N24.1 TSNARE1 TAS2R41 COL16A1 EVC KDM4B DNAH1 SYNE1 STARD9 SINHCAFP3 PGAP1 CICP14 ARHGEF17 SKOR2 MTCL2 RP11-1212A22.1 CCDC57 PLCB1 TNRC18P1 FTH1P26 WDR86 HYDIN CACNA1G
BSNDP1 TRBJ2-2 TBC1D4 ELOA2 HDAC4 MYO15B RP11-111A24.1 AOPEP OR52B5P SEMA4D RP11-172C16.5 SAMD13 ELOA3DP CTB-133G6.1 GUSBP9 NPM1P40 UTRN PWWP2AP1 TUBGCP6 ANKRD30BL RP11-126O22.6 ITPKB PRMT7 RP11-208G20.3 TSC2
CYP2D6 PLCL1 ZIM2 ATRNL1 SETBP1 DACH2 MCF2L SPG7 OLFM5P RPP40P2 KATNIP CCDC187 NOBOX DNAAF9 ARVCF LRRK2 RP11-183E9.2 TRPS1 ATP7B FBXO9 NUTM2A CD6 ZMAT5 FBXL17 MAMDC4
ZDHHC14 QRICH2 HECTD4 ZNF500 SAPCD2P1 PPP6R2 ZFPM2 HYDIN2 TRAPPC12 NBEAL2 CTD-2369P2.10 TRBJ1-2 ATP5PD RAB37 HMGB1P41 AKT2 EHMT1 DZIP1L RP11-169E6.3 CAPN10 RTEL1-TNFRSF6B NBPF19 ZPR1 KSR1 MICOS10-NBL1
GOLGA2P9 CHD3 ARHGAP8 AC254995.1 MAD1L1 ARGFXP1 DOCK6 CH17-472G23.4 PDZD2 ELN PLA2G10 OSBPL10 ZNF485 TRBJ1-3 EXD3 RP11-44N21.2 EFCC1 SMG1P4 VWA3A CEL CACNA1C ADGRA2 RP11-434H6.2 OR2F2 HS3ST2
DCLK2 SNRPCP4 RP11-118B18.3 RP11-1021N1.1 KANK4 INSYN2A VN1R33P GTF2IRD2B EMILIN1 BANP BMP8B PFKFB3 OSBPL5 CTB-159G17.4 H4C16 AC005086.3 TNRC18 MAFK ASAH2B ELOA3BP COL4A5 SUN1 AP3B2 CROCC PHLDB1
SPATA13 KLC1 ABHD17AP9 HLA-V H2AC6 CACNA2D3 HMCN1 ZNF276 NBPF10 RP11-359P18.5 PCGF3 GPR17 DUX4L35 KNDC1 PHLDB3 DACT3 ARHGEF1 TBC1D3B SNX29 COL5A1 DOCK1 NUMA1 ACACB CDAN1 HERC1
UAP1L1 BRF1 HM190170.1 FBXO46 GPR137C ZNF862 BTNL2 ZNF624 RP11-494K3.2 PLXNB1 INF2 CHRD SMG1P1 NKD2 PTK7 SAR1AP4 NINL SIN3B USP17L21 MEX3D IGLV3-31 MRPL20 CDK5R1 RP11-298E10.1 KCP
UTY RP11-216M21.1 IQCE EXOC3 SHC3 SMAD7 AP5Z1 TRRAP SLC35E2A USP17L17 KIAA0586 DCHS1 TBCD MKRN5P PCDHGB3 NOX5 OR13D3P CRAMP1 LRP5L NDRG3 KIFC3 NFASC RP11-666A1.7 FAT4 RARRES2P10

Transcription factor: HOXC12 (homeobox C12)
